TMEM263 (Homo sapiens): relations recorded in curated interaction databases

TMEM263 interacts with AKAP1 (BioGRID) [PMID 34079125]; ALPI (BioGRID) [PMID 33961781]; AQP12B (BioGRID) [PMID 33961781]; AQP3 (BioGRID) [PMID 33961781]; ARF1 (BioGRID) [PMID 35844135]; ARF3 (BioGRID) [PMID 35844135]; ARF4 (BioGRID) [PMID 35844135]; ARF5 (BioGRID) [PMID 35844135]; ARHGAP31 (BioGRID) [PMID 32203420]; ARHGAP36 (BioGRID) [PMID 32203420]; ARHGAP44 (BioGRID) [PMID 32203420]; ARL11 (BioGRID) [PMID 35844135]; ARL3 (BioGRID) [PMID 35844135]; B2M (IntAct) [PMID 28169297]; BTF3 (BioGRID) [PMID 35271311]; CCNF (BioGRID) [PMID 36114006]; CCP110 (IntAct) [PMID 35709258]; CEPT1 (BioGRID) [PMID 33961781]; CHIA (BioGRID) [PMID 33961781]; CLDN10 (BioGRID) [PMID 33961781]; CLEC16A (BioGRID) [PMID 36538041]; COPE (BioGRID) [PMID 35271311]; CRBN (BioGRID) [PMID 26990986]; DDX39A (BioGRID) [PMID 32393512]; DNAJB6 (BioGRID) [PMID 33961781].
TMEM263 interacts with DNAJB8 (BioGRID) [PMID 33957083]; DOCK8 (IntAct/BioGRID) [PMID 32203420]; ECT2L (BioGRID) [PMID 32203420]; EGLN3 (BioGRID) [PMID 26972000]; ELAVL1 (BioGRID) [PMID 19322201]; EZH2 (BioGRID) [PMID 36517590]; FARP2 (BioGRID) [PMID 32203420]; FFAR1 (BioGRID) [PMID 33961781]; FGD2 (IntAct/BioGRID) [PMID 32203420]; FIRRM (IntAct/BioGRID) [PMID 26496610]; FOXO1 (BioGRID) [PMID 36964488]; GARIN1A (BioGRID) [PMID 33961781]; GCAT (BioGRID) [PMID 33961781]; GH1 (IntAct) [PMID 17353931]; HAX1 (BioGRID) [PMID 33961781]; HDLBP (BioGRID) [PMID 36244648]; HSPA12A (BioGRID) [PMID 33961781]; HSPA5 (IntAct/BioGRID) [PMID 26496610]; ITFG1 (BioGRID) [PMID 25437307]; ITLN1 (BioGRID) [PMID 33961781]; LANCL2 (BioGRID) [PMID 33961781]; LENG8 (BioGRID) [PMID 33961781]; LNPEP (IntAct/BioGRID) [PMID 26496610]; LRRK2 (IntAct) [PMID 31046837]; MASTL (IntAct/BioGRID) [PMID 26496610].
TMEM263 interacts with MCF2L2 (BioGRID) [PMID 32203420]; MCU (BioGRID) [PMID 32877691]; MFSD4A (BioGRID) [PMID 33961781]; MSX2 (BioGRID) [PMID 35356984]; NAAA (BioGRID) [PMID 33961781]; OTULINL (BioGRID) [PMID 31056421]; PLEKHA4 (BioGRID) [PMID 31091453]; PLEKHG3 (BioGRID) [PMID 32203420]; PLEKHG4 (IntAct/BioGRID) [PMID 32203420]; POLR3E (IntAct/BioGRID) [PMID 26496610]; PTER (BioGRID) [PMID 33961781]; RACGAP1 (BioGRID) [PMID 32203420]; RAF1 (BioGRID) [PMID 36244648]; RBM8A (IntAct/BioGRID) [PMID 26496610]; RRM2B (BioGRID) [PMID 33961781]; SAR1A (BioGRID) [PMID 35844135]; SAR1B (BioGRID) [PMID 35844135]; SLC16A11 (IntAct) [PMID 28666119]; SLC25A22 (BioGRID) [PMID 33961781]; SLC2A4 (BioGRID) [PMID 33961781]; SLC2A8 (BioGRID) [PMID 33961781]; SNAI1 (BioGRID) [PMID 29331416]; STARD8 (BioGRID) [PMID 32203420]; SWAP70 (BioGRID) [PMID 33961781]; TBCE (BioGRID) [PMID 33961781].
TMEM263 interacts with TBK1 (BioGRID) [PMID 37506885]; TMPRSS11B (BioGRID) [PMID 34709727]; TNF (BioGRID) [PMID 27545878]; TNIP2 (BioGRID) [PMID 27609421]; TRIM23 (BioGRID) [PMID 35844135]; TUBA1A (IntAct/BioGRID) [PMID 29568061]; TUBA1C (BioGRID) [PMID 33961781]; TUBA4A (BioGRID) [PMID 33961781]; UBC (IntAct) [PMID 26496610]; WDR45B (BioGRID) [PMID 33961781]; WDR5B (BioGRID) [PMID 33961781]; ZRANB1 (BioGRID) [PMID 35944360].